Curated gene-disease associations, DisGeNET
Organism: Homo sapiens

OSTEOGENESIS IMPERFECTA, TYPE XVII: SPARC
OSTEOGENESIS IMPERFECTA, TYPE XVIII: TENT5A
OSTEOPETROSIS, AUTOSOMAL DOMINANT 1: LRP5
OSTEOPETROSIS, AUTOSOMAL DOMINANT 3: PLEKHM1
OSTEOPETROSIS, AUTOSOMAL RECESSIVE 3: CA2
OSTEOPETROSIS, AUTOSOMAL RECESSIVE 8: SNX10
OSTEOSCLEROTIC METAPHYSEAL DYSPLASIA: LRRK1
OTOFACIOCERVICAL SYNDROME 1: EYA1
OTOFACIOCERVICAL SYNDROME 2: PAX1
OTOPALATODIGITAL SYNDROME, TYPE II: FLNA
OTULIN-related autoinflammatory syndrome: OTULIN
OVARIAN CANCER, FAMILIAL, SUSCEPTIBILITY TO, 1: BRCA1
OVARIAN CANCER, FAMILIAL, SUSCEPTIBILITY TO, 2: BRCA2
OVARIAN DYSGENESIS 3: PSMC3IP
OVARIAN DYSGENESIS 4: MCM9
OVARIAN DYSGENESIS 6: NUP107
OVARIAN DYSGENESIS 7: MRPS22
OVARIAN DYSGENESIS 8: ESR2
OVERLAP CONNECTIVE TISSUE DISEASE: FBN1
Obesity due to melanocortin 4 receptor deficiency: MC4R
Obesity, Abdominal: EIF2S3, HSD11B1
Obesity, Hyperphagia, and Developmental Delay: NTRK2, AKR1C2
Obesity, Visceral: HSD11B1
Obstruction of nasolacrimal duct: IGSF3
Obstruction of pelviureteric junction: TBX18, DSTYK
Occipital Encephalocele: MKS1, DACT1
Occipital Lobe Epilepsy: KCNT1
Occlusive Mesenteric Arterial Ischemia: F2, F5
Ochoa syndrome: HPSE2, LRIG2
Ochronosis, hereditary: HGD
Ocular Cicatricial Pemphigoid: PTGER3
Ocular Hypertension: NR3C1, DDIT3, MMP1
Ocular albinism with congenital sensorineural deafness: MITF
Ocular albinism, type I: GPR143
Ocular albinism, type II: CACNA1F
Oculoauricular Syndrome: HMX1
Oculocerebrorenal Syndrome: OCRL
Oculocutaneous Albinism, Type IV: SLC45A2
Oculocutaneous albinism type 1: TYR
Oculocutaneous albinism type 1A: TYR
